REGULATORY TCELL FOXP3 3X GT CD4 TCELL
Homo sapiens, SignatureDB (Staudt laboratory)

Genes (28):
NCMAP, CCR8, CD80, DST, EPCAM, NXPE2, FOXP3, IKZF2, IL10, IL33R, ITGAE, ITIH5, KLRG1, LAMC1, LCLAT1, MATK, NEB, PARD6G, PATL2, PGLYRP1, PSG9, RAPGEF5, SLC2A3, STON1, SWAP70, SYTL1, SYTL2, TPR
